Transcription factor: LEF1 (lymphoid enhancer binding factor 1)
Species: Homo sapiens
Database: TFLink, small-scale evidence

Targets (62):
- MLLT10 (MLLT10 histone lysine methyltransferase DOT1L cofactor): chromatin immunoprecipitation assay, inferred by curator [GTRD, TFactS_via_DoRothea]; PMID 27924024, 22761861, 15979100
- ADA (adenosine deaminase): chromatin immunoprecipitation assay, inferred by curator [GTRD, TRED]; PMID 27924024, 17202159
- TCF7L1 (transcription factor 7 like 1): chromatin immunoprecipitation assay, inferred by curator [GTRD, TRED, TRRUST]; PMID 17202159, 29087512, 8479911, 27924024
- LIMA1 (LIM domain and actin binding 1): chromatin immunoprecipitation assay, inferred by curator [GTRD, TFactS_via_DoRothea]; PMID 27924024, 22761861, 15979100
- CEBPA (CCAAT enhancer binding protein alpha): inferred by curator [TRRUST]; PMID 29087512, 19620402
- SNAI2 (snail family transcriptional repressor 2): chromatin immunoprecipitation assay, inferred by curator [GTRD, KEGG_via_DoRothEA, TRRUST]; PMID 20128911, 29087512, 27924024, 27899662
- CTLA4 (cytotoxic T-lymphocyte associated protein 4): inferred by curator [TRRUST]; PMID 16297665, 29087512
- OCA2 (OCA2 melanosomal transmembrane protein): inferred by curator [TRRUST]; PMID 29087512, 22234890
- MYCBP (MYC binding protein): chromatin immunoprecipitation assay, inferred by curator [GTRD, TFactS_via_DoRothea, TRRUST]; PMID 27924024, 29087512, 22761861, 15979100
- NRCAM (neuronal cell adhesion molecule): chromatin immunoprecipitation assay, inferred by curator [GTRD, TRED, TRRUST]; PMID 12183361, 17202159, 29087512, 27924024
- SALL4 (spalt like transcription factor 4): chromatin immunoprecipitation assay, inferred by curator [FANTOM4_via_DoRothEA, GTRD]; PMID 16899215, 27924024, 20211142
- INHA (inhibin subunit alpha): chromatin immunoprecipitation assay, inferred by curator [GTRD, TFactS_via_DoRothea]; PMID 22761861, 12732619, 12861022, 27924024
- SKP2 (S-phase kinase associated protein 2): chromatin immunoprecipitation assay, inferred by curator [GTRD, TRRUST]; PMID 19174556, 29087512, 27924024
- AR (androgen receptor): inferred by curator [TFactS_via_DoRothea, TRRUST]; PMID 16474850, 22761861, 29087512, 19351848
- NOL3 (nucleolar protein 3): inferred by curator [TRED]; PMID 17202159
- HOXC13 (homeobox C13): chromatin immunoprecipitation assay, inferred by curator [GTRD, TRED]; PMID 27924024, 17202159
- BCL2 (BCL2 apoptosis regulator): chromatin immunoprecipitation assay, inferred by curator [GTRD, TFactS_via_DoRothea]; PMID 12782598, 22761861, 27924024, 16288908, 17404573
- ROCK1 (Rho associated coiled-coil containing protein kinase 1): inferred by curator [TFactS_via_DoRothea]; PMID 22761861, 15979100
- TBXT (T-box transcription factor T): chromatin immunoprecipitation assay, inferred by curator [GTRD, ReMap, TFactS_via_DoRothea]; PMID 29126285, 18948405, 10953028, 14575694, 15579438, 12234972 and 7 more
- CHGA (chromogranin A): inferred by curator [TRRUST]; PMID 29087512, 21551321
- MITF (melanocyte inducing transcription factor): chromatin immunoprecipitation assay, inferred by curator [FANTOM4_via_DoRothEA, GTRD, KEGG_via_DoRothEA, TRED, TRRUST]; PMID 27899662, 12048204, 20211142, 10747853, 27924024, 17202159 and 1 more
- MMP7 (matrix metallopeptidase 7): inferred by curator [KEGG_via_DoRothEA, TFactS_via_DoRothea, TRED, TRRUST]; PMID 12782598, 12200448, 11158322, 27899662, 12958188, 10514384 and 6 more
- TCF7L2 (transcription factor 7 like 2): chromatin immunoprecipitation assay, inferred by curator [GTRD, TRRUST]; PMID 19174556, 29087512, 27924024
- CD1D (CD1d molecule): inferred by curator [TRED, TRRUST]; PMID 15100293, 17202159, 29087512, 20363964
- WNT1 (Wnt family member 1): inferred by curator [TRED]; PMID 17202159
- LEF1 (lymphoid enhancer binding factor 1): chromatin immunoprecipitation assay, inferred by curator [GTRD, TRED]; PMID 27924024, 17202159
- NCAM1 (neural cell adhesion molecule 1): inferred by curator [TRED]; PMID 17202159
- RAG2 (recombination activating 2): inferred by curator [TRED, TRRUST]; PMID 12244173, 17202159, 29087512
- ADAM2 (ADAM metallopeptidase domain 2): inferred by curator [TFactS_via_DoRothea]; PMID 22761861, 15979100
- TCF3 (transcription factor 3): chromatin immunoprecipitation assay, inferred by curator [GTRD, TRED, TRRUST]; PMID 17202159, 29087512, 8479911, 27924024
- BIRC5 (baculoviral IAP repeat containing 5): inferred by curator [KEGG_via_DoRothEA, TFactS_via_DoRothea, TRRUST]; PMID 19620402, 11517919, 27899662, 17005722, 22761861, 16288908 and 1 more
- HERC2 (HECT and RLD domain containing E3 ubiquitin protein ligase 2): inferred by curator [TRRUST]; PMID 29087512, 22234890
- SPP1 (secreted phosphoprotein 1): inferred by curator [TRED]; PMID 17202159
- CSNK1E (casein kinase 1 epsilon): chromatin immunoprecipitation assay, inferred by curator [GTRD, TRED]; PMID 27924024, 17202159
- CTNNB1 (catenin beta 1): chromatin immunoprecipitation assay, inferred by curator [GTRD, TRED, TRRUST]; PMID 11326276, 17202159, 29087512, 27924024
- NT5E (5'-nucleotidase ecto): inferred by curator [TRED, TRRUST]; PMID 17202159, 29087512, 10428853
- DLL1 (delta like canonical Notch ligand 1): chromatin immunoprecipitation assay, inferred by curator [GTRD, TRED]; PMID 27924024, 17202159
- MYC (MYC proto-oncogene, bHLH transcription factor): chromatin immunoprecipitation assay, inferred by curator [FANTOM4_via_DoRothEA, GTRD, KEGG_via_DoRothEA, TRED, TRRUST]; PMID 12591729, 19620402, 27899662, 17132729, 20211142, 27924024 and 2 more
- CCR5 (C-C motif chemokine receptor 5): inferred by curator [TRED]; PMID 17202159
- ESR1 (estrogen receptor 1): inferred by curator [TRRUST]; PMID 29087512, 18794125
- CLDN2 (claudin 2): inferred by curator [TFactS_via_DoRothea, TRED, TRRUST]; PMID 17202159, 22761861, 14751232, 29087512
- UGT8 (UDP glycosyltransferase 8): chromatin immunoprecipitation assay, inferred by curator [GTRD, TRED]; PMID 27924024, 17202159
- EPHB3 (EPH receptor B3): chromatin immunoprecipitation assay, inferred by curator [GTRD, TFactS_via_DoRothea]; PMID 22761861, 27924024, 12782598, 12408869
- TCF4 (transcription factor 4): chromatin immunoprecipitation assay, inferred by curator [GTRD, TRRUST]; PMID 19174556, 29087512, 27924024
- DSP (desmoplakin): chromatin immunoprecipitation assay, inferred by curator [GTRD, TFactS_via_DoRothea]; PMID 27924024, 22761861, 15979100
- APP (amyloid beta precursor protein): inferred by curator [TFactS_via_DoRothea]; PMID 22761861, 15979100
- CCL7 (C-C motif chemokine ligand 7): inferred by curator [TRED, TRRUST]; PMID 11118053, 17202159, 29087512
- E2F1 (E2F transcription factor 1): chromatin immunoprecipitation assay, inferred by curator [GTRD, TFactS_via_DoRothea]; PMID 27924024, 22761861, 17980157
- PBX1 (PBX homeobox 1): chromatin immunoprecipitation assay, inferred by curator [GTRD, TRRUST]; PMID 29087512, 27924024, 17240357
- ELANE (elastase, neutrophil expressed): chromatin immunoprecipitation assay, inferred by curator [GTRD, TRED, TRRUST]; PMID 19620402, 14594802, 27924024, 17202159, 29087512
- ITGB1 (integrin subunit beta 1): chromatin immunoprecipitation assay, inferred by curator [GTRD, TFactS_via_DoRothea]; PMID 27924024, 22761861, 15979100
- CDX1 (caudal type homeobox 1): chromatin immunoprecipitation assay, inferred by curator [GTRD, ReMap, TFactS_via_DoRothea]; PMID 11997022, 29126285, 22761861, 27924024, 10934025, 12446687
- CYLD (CYLD lysine 63 deubiquitinase): chromatin immunoprecipitation assay, inferred by curator [GTRD, TRRUST]; PMID 24577083, 29087512, 27924024, 22157808
- DSG4 (desmoglein 4): inferred by curator [TRRUST]; PMID 29087512, 19683850
- PRL (prolactin): inferred by curator [TRRUST]; PMID 29087512, 17240357
- MARK4 (microtubule affinity regulating kinase 4): chromatin immunoprecipitation assay, inferred by curator [GTRD, TRED]; PMID 27924024, 17202159
- DCT (dopachrome tautomerase): inferred by curator [TFactS_via_DoRothea, TRED]; PMID 1999537, 17202159, 22761861
- ALX4 (ALX homeobox 4): inferred by curator [TRED]; PMID 17202159
- EDA (ectodysplasin A): chromatin immunoprecipitation assay, inferred by curator [GTRD, TRED, TRRUST]; PMID 17202159, 12039047, 29087512, 27924024
- CCND1 (cyclin D1): inferred by curator [KEGG_via_DoRothEA, TRED, TRRUST]; PMID 19620402, 27899662, 17202159, 29087512, 10318916
- VIM (vimentin): inferred by curator [TRED]; PMID 17202159
- CASP4 (caspase 4): chromatin immunoprecipitation assay, inferred by curator [GTRD, TFactS_via_DoRothea]; PMID 27924024, 22761861, 15979100
